microRNA set: positive regulation of triglyceride catabolic process (GO:0010898)
Species: Rattus norvegicus
Database: miEAA, GO Annotations indirect mature

microRNAs (6):
- rno-miR-138-5p
- rno-miR-140-5p
- rno-miR-200a-3p
- rno-miR-34a-5p
- rno-miR-93-5p
- rno-miR-9a-5p
